Set: GOBP_TRIGLYCERIDE_STORAGE
Species: Mus musculus
Database: MSigDB 2026.2.Mm, GO biological process
Description: triglyceride storage
Exact source: GO:0030730

Members (5):
Plin3 Plin5 Plin2 Trem2 Fitm2
